# MP:0002703 abnormal renal tubule morphology

Organism: Mus musculus
Source: Enrichr library MGI Mammalian Phenotype 2017
Set type: genes associated with a phenotype

Genes (52):
- a (nonagouti)
- Fat4 (FAT atypical cadherin 4)
- Pou3f3 (POU domain, class 3, transcription factor 3)
- Wwtr1 (WW domain containing transcription regulator 1)
- Hp (haptoglobin)
- Psap (prosaposin)
- Trpv5 (transient receptor potential cation channel, subfamily V, member 5)
- Aqp11 (aquaporin 11)
- Prickle1 (prickle planar cell polarity protein 1)
- Nek1 (NIMA (never in mitosis gene a)-related expressed kinase 1)
- Col4a5 (collagen, type IV, alpha 5)
- Nedd4l (neural precursor cell expressed, developmentally down-regulated gene 4-like)
- Manba (mannosidase, beta A, lysosomal)
- Tfcp2l1 (transcription factor CP2-like 1)
- Uros (uroporphyrinogen III synthase)
- Ptgs2 (prostaglandin-endoperoxide synthase 2)
- Gdnf (glial cell line derived neurotrophic factor)
- Bdkrb2 (bradykinin receptor, beta 2)
- Rrm2b (ribonucleotide reductase M2 B (TP53 inducible))
- Prdx6 (peroxiredoxin 6)
- Tlr4 (toll-like receptor 4)
- Slc7a9 (solute carrier family 7 (cationic amino acid transporter, y+ system), member 9)
- Sgsh (N-sulfoglucosamine sulfohydrolase (sulfamidase))
- Mafb (MAF bZIP transcription factor B)
- Nf2 (neurofibromin 2)
- Pla2g4a (phospholipase A2, group IVA (cytosolic, calcium-dependent))
- Mep1a (meprin 1 alpha)
- Gne (glucosamine (UDP-N-acetyl)-2-epimerase/N-acetylmannosamine kinase)
- Hspa5 (heat shock protein family A (Hsp70) member 5)
- Atp6v0a4 (ATPase, H+ transporting, lysosomal V0 subunit A4)
- Ampd2 (adenosine monophosphate deaminase 2)
- THUMPD3-AS1
- Xdh (xanthine dehydrogenase)
- Nphs2 (nephrosis 2, podocin)
- Ptcd2 (pentatricopeptide repeat domain 2)
- Pax2 (paired box 2)
- Nphp3 (nephronophthisis 3 (adolescent))
- Slc12a1 (solute carrier family 12, member 1)
- Ptgis (prostaglandin I2 (prostacyclin) synthase)
- Dapk1 (death associated protein kinase 1)
- Wnt9b (WNT family member 9B)
- Hells (helicase, lymphoid specific)
- Tmem218 (transmembrane protein 218)
- Uox (urate oxidase)
- Stat6 (signal transducer and activator of transcription 6)
- Kcnj10 (potassium inwardly-rectifying channel, subfamily J, member 10)
- Pikfyve (phosphoinositide kinase, FYVE type zinc finger containing)
- Cdkn1c (cyclin dependent kinase inhibitor 1C)
- Atp7a (ATPase, copper transporting, alpha polypeptide)
- Trpv1 (transient receptor potential cation channel, subfamily V, member 1)
- Dchs1 (dachsous cadherin related 1)
- Nfat5 (nuclear factor of activated T cells 5)
